CAL33 UPPER AERODIGESTIVE TRACT
Homo sapiens, Enrichr library Cancer Cell Line Encyclopedia

Set type: genes highly expressed in a cancer cell line relative to other lines
Resource: https://portals.broadinstitute.org/ccle/home

Genes (172):
SLC2A9, RAPGEFL1, LOC100506769, PLIN5, BPIFB1, ALDH3A1, FMO6P, PLD2, NGFR, BCO2, TNS4, LOC100507332, GBP1P1, HAS3, DUOXA1, SERPINB3, CIMAP1B, TMPRSS4, LOC100506813, CYP4X1, OR10H1, BBOX1, SRGAP3, CX3CL1, KRT5,
COG7, TYMP, DMBX1, MSMB, FZD10-AS1, WNT4, PIGR, TNIP3, EDARADD, TAPBP, SH3BP1, ADAM30, MPPED2, MMP12, DQX1, GTPBP1, FAT2, ICAM5, DUOX2, PADI3, SBNO2, ZC3H12A, EPB41L1, SERPINB4, ZNF488,
LEMD1, IL20RB, LOC100131434, TEF, USP9Y, LOC400940, POU2AF3, EGFL6, GBP6, TP53AIP1, S100A8, TP73, LOC100507520, VPS13D, LITATS1, SMIM11, LOC100133190, PTAFR, TP63, BMPR1B, TRAFD1, TNFAIP2, PRKY, EXD3, PROM2,
UTY, OGDH, CFAP53, CEL, CARD14, CP, USP31, MGC16075, LRRC75B, HES2, SYCE1, ZFP36L2, DLK2, CCDC146, CFB, RAB26, VRTN, ABCA13, LOC100272228, MMP28, LOC647979, ACE2, LRG1, LOC100507221, CLCA4,
SCGB1A1, CDH5, DAB2IP, SCUBE1, ATP2A2, RHBDL1, SLC52A1, CORO6, ARHGEF4, TPRG1, C1RL, SLC15A2, LINC00479, SOX15, MAB21L3, LINC00319, RAPGEF3, B4GALT1, MMP13, CERS3, KRT15, FMO4, MAPKBP1, PDE6C, ITGB6,
MIR205, PRSS22, GBP4, NTN1, ARSI, IGHE, ESPN, MAP3K13, LYLDT1, SLC22A23, STARD5, FOXK1, BRSK1, MAPK8IP3, FZD10, DUOX1, PPP1R12B, TLR5, CYP11B2, KLK8, KCNJ15, KLK9, DTX2, PER3, TGM1,
NPIPB15, RAB11B, XDH, OLR1, DHRS9, A4GALT, PREP, SERPINB13, NR1D1, KRT14, LINC00311, MINK1, GDF2, TMPRSS11D, KRT13, IL1RN, GABRP, CALML3, DENND2C, LOC100506003, SLC25A28, ZNF385A
